Organism: Homo sapiens
Source: Enrichr library Jensen DISEASES
Set type: genes associated with a disease
Resource: http://diseases.jensenlab.org/

Genes (10):
MT-ND4 MT-ND6 MT-ND5 MT-CYB MT-CO1 MT-CO3 MT-ATP6 MT-ND2 MT-ND1 MT-ND4L

Set: Leber hereditary optic neuropathy
